Organism: Homo sapiens
Source: miEAA, NPInter precursor

microRNAs (2):
hsa-mir-107, hsa-mir-6838

microRNA set: RPRD1B
